Organism: Mus musculus
Source: miRecords validated targets

Validated targets (1):
- Socs1 (suppressor of cytokine signaling 1): PMID 21742974

microRNA: mmu-let-7i
